Gene list: TM31
Species: Homo sapiens
Database: Harmonizome dataset DepMap CRISPR Gene Dependency
Description: Astrocytoma cell line (Cancer Dependency Map)
Link: https://depmap.org/portal/cell_line/ACH-000592
Set type: cell line
Association: gene-cell line associations by sensitivity of cell line to gene knockdown
Measurement: relative cell proliferation

Genes (296):
ETAA1, NRL, POU3F2, SMARCAL1, BICC1, TSPAN18, PTPRJ, SSTR1, RAG2, SLC39A13, RAG1, TP53I11, ARFGAP2, OR4C12, CYP7B1, PRDM11, ZFHX4, RBP7, PTPN5, TMEM86A, SLC25A46, NTN5, CD44, CCDC146, DKK2,
GLUD1, MYH2, ERICH1, SGPP1, RASA2, EFNA4, LUZP2, OR6Y1, FBXO3, OSCAR, OR4C3, TFR2, TRIM33, DNAJA2, MPP2, MUC1, MYEF2, TERF2IP, RASL11A, OR6K3, CHST1, MAPK8IP1, SLC9A2, LGALS12, ZIC3,
INO80E, PYGO2, FOXF1, SLC1A2, CPAP, NREP, LIN7C, EMSY, HARBI1, MAP2K7, TBC1D24, CIC, PDHA2, SPATS2, NTRK1, COMMD9, FBXO33, HOXD3, HOXD4, CLEC1A, MRGPRX3, CYP2D6, LHCGR, PRX, DHRS4L2,
SVIP, KCNC1, MAP3K20, EVI5L, C1QTNF4, KY, SOX3, MEX3B, ZNF33B, CROT, HBS1L, ETFA, CSRP3, PRKAR1A, GRIN2B, FANCE, BHLHE22, OR10Z1, OR4N5, TOPORS, PSMB11, OXCT1, CACNB2, AAAS, TAGAP,
RNASET2, MSH3, SIRT2, FLG, NOTCH2, SCARA5, SLC6A5, MLLT11, OR4A5, KLF13, GLIS1, LCE4A, LRRC71, COLEC12, DEFA6, APH1A, JPH4, ODAD3, FBXL8, JUN, MCTP1, COX4I2, PIWIL4, DIDO1, FSHB,
VMO1, CDRT15, OR4B1, FAM184B, DENND4B, SYT16, DEPP1, MMACHC, DBP, CFAP95, UBN1, ALKAL1, MORF4L1, OR6P1, TMEM158, ALKBH3, SCAMP3, PCNT, MC5R, IFT46, PAK4, OSR2, PPP1R35, ROPN1, ARID3C,
KDM5A, NEDD9, KDM6B, ETFB, CLEC16A, TTC24, FGFR1, SLC38A7, KRT35, MATN4, ALMS1, CAT, KCNA4, NUDT16L1, NUDT17, FANCF, APTX, CORO2A, MYH6, GRM3, CEP295, CYB5D1, PLXNB1, AGMAT, S100A1,
ZNF16, MRGPRX1, TSC22D1, PLAUR, PAK6, WIZ, SLC25A28, C3orf38, TCTA, TEAD2, MYRF, CYP7A1, RABGAP1, ZBTB7B, SHE, TNS3, DUSP3, SUB1, GPR150, ARHGEF12, MRAP, WDR72, BCAN, CBFB, OR5K4,
LYPD1, RNF103, SNX31, FANCM, SLC5A12, ANAPC13, GZMK, SEBOX, SRRM2, MRI1, F2, NUTM2G, FZR1, KDM4A, SLC25A12, CARHSP1, CNTN1, GAS2, IGF2BP2, CIDEB, C1orf162, LYPD5, C8B, JTB, EFNA3,
PKIG, HTATIP2, LORICRIN, KHDC4, SAXO2, PFDN4, ANXA9, SLC35D4, RELN, DSCC1, LIN7B, CXCL13, SYNE4, GPX5, CTSK, ZNF280A, CCP110, USP19, PCED1A, FUT9, DDR1, ANGPTL4, BEND6, LGALS1, GPX1,
DRAM2, SETD2, SYT13, CMIP, TMEM87A, CYB5R5, TBX21, FAM170A, GGN, DPM2, FGF10, ELAPOR1, VPS36, TEDC2, COCH, CENPX, PPIAL4G, NIPBL, FMNL3, CFAP141, MAN2A1, SEMA3D, BRD1, PCARE, STRN3,
GLRB, MBNL2, SCAF4, CHRM4, MADD, NAPEPLD, IL12A, TST, GP9, MYBPC3, GMEB2, PRELID3A, PIP4P1, LCE3E, TMEM37, PRKG2, MSI1, HPGDS, CLEC7A, OR7G2, PRKAG1
